ZNF674 (zinc finger protein 674)
Homo sapiens, ChEA3 tissue library, osteoblast

Content: genes co-expressed with the factor in samples of this tissue

Co-expressed genes (300):
ZNF382, MTO1, METTL8, ZNF383, ZNF891, RP3-449O17.1, ZNF766, AP006285.1, AP006285.2, KIN, YIPF4, ZNF396, OPHN1, NIBAN3, CCDC90B, MPLKIP, SLC3A1, SYNJ2BP, ZKSCAN3, NLRC3, CCDC122, GOLGA8R, ZNF774, MYLK3, IKZF3,
PCDHA4, ATXN3, INTU, ZNF793, ZNF665, ZNF26, PPP5D1P, ZNF283, BRWD3, FAM228B, MTURN, DLEU1, LRRC69, CFAP221, GRAMD4P3, ABHD12B, DUSP28, SYTL1, SLC14A2, TOGARAM2, EPPIN, ZNF506, HYKK, SLFN12L, KLRD1,
DMAC2L, UBE2Q2P2, RPAP2, CYP4F11, MYO15A, UPB1, ETFBKMT, TYW5, SCIMP, NPFFR1, NOPCHAP1, OLA1P3, PTPN7, WDPCP, HNRNPA1P54, LY9, ZNF7, TPH2, C12orf60, AK9, REL, SH2D3A, NUGGC, MCF2L2, PCBD2,
MGAT4C, SLC28A2, LRRC57, AP4S1, TNFRSF9, IYD, GLIPR1L2, APOL4, DYNC1LI2, SIRT5, RIC3, ZNF345, AMN1, GABPB2, HCAR1, LIN28A, NUBPL, USP6, MYCBPAP, ATP9B, RP11-169L17.3, HLA-DQA1, ZNF19, NMNAT1, PGPEP1,
CCDC30, ZNF585A, TMPRSS4, SLC27A5, MOGAT3, LYRM7, ORC4, HMGB1P39, ZNF233, CFAP107, RP11-111M22.2, ABHD1, SLC11A1, NAPB, CCDC125, AL049794.1, ZNF716, KIR3DX1, AGBL1, XKR9, SAMD4A, FAM221A, CDKL3, TCF23, PRXL2C,
PRSS27, ZBTB25, PLIN5, XKR4, FRK, CABP4, GALR1, PKP4, MRPS17P1, CYP4F8, MIPOL1, POU2AF1, IGSF1, GOLGA6L9, DNAAF1, PRODH, ACKR2, YWHAQP5, MACC1, KIAA2012, RP11-153M7.3, PDE6A, ASB3, GPR82, ZNF347,
HERC2P5, STRC, SULT1B1, UNC80, SAG, VWA5B1, TMEM182, AC009967.3, FCRL3, ZC3H11D, HINT3, ZC3H8, ZNF713, AP005901.1, SLC9A4, TLCD2, SHISA9, SSTR2, USHBP1, SIGLEC10, STK33, TTC39A, RP11-10O17.1, CIMIP5, FAM241A,
DISP2, EPB41L4A, IGIP, RDH16, MAP3K13, ADIPOQ, PGM5P2, TVP23C, CHRNA7, NPAP1, MDS2, PCDHB1, KIAA1328, FUT2, PRAM1, CATSPER2, HTN3, ZBTB8B, AL023806.1, IGSF6, GAB2, RP5-1000K24.2, GABRG3, AKR1B15, RPL21P122,
ARMC10, MEFV, C4BPB, CTC-281F24.3, C12orf76, ZNF431, KPNA5, FCAR, SACK1A, GPALPP1, TCEANC, SPACA6, ZNF571, SLC35E3, CTB-134H23.3, RP11-308D16.2, SACK1F, KCNB1, TRAPPC2, HERC2P8, TMEM212, SPN, CCR4, REDIC1, BNIP3P28,
HTN1, HAMP, TCEANC2, LCK, NECTIN4-AS1, METTL6, HP, KLHL6, TRAK2, RAB3IP, ALDH8A1, CATSPERG, IGHVII-20-3, CYSLTR1, KCNJ6, GADL1, SLC16A10, FFAR4, NKAP, TP53INP2, CNDP1, TTYH1, ZFHX3, IGHVII-30-43, LYPD5,
RNF20, CASP16P, ADGRF1, USP8, LST1, MROH7, AC073065.3, ZNF546, CFAP92, RP11-2I17.1, HLA-V, C4orf36, RP11-153I24.5, RP11-307A17.2, CFAP54, RP11-231P20.2, RNF125, SLC24A4, PTGR2, SLC34A2, LAIR1, NCMAP, ZC3H12D, CA5A, CACNG8,
SHC1P2, RP11-526A4.1, SRGAP3, TMEM105, AQP7, LRG1, SLA2, MORN3, RP11-467J12.4, OPRD1, LRMDA, GABRA2, USP49, CFAP251, CTC-543D15.1, MARVELD3, LINC02898, ODF2L, LRTOMT, RP11-47I22.4, ZNF554, PYHIN1, PGBD4, ZNF471, GFI1B
